Organism: Homo sapiens
Source: Harmonizome dataset GeneRIF Biological Term Annotations
Set type: biological term
Association: gene-biological term associations from literature-supported statements describing functions of genes
Measurement: association by literature curation

Genes (105):
- SOD1 (superoxide dismutase 1)
- MAST2 (microtubule associated serine/threonine kinase 2)
- KMT2A (lysine methyltransferase 2A)
- PRKCB (protein kinase C beta)
- CREB3L1 (cAMP responsive element binding protein 3 like 1)
- TGFB1 (transforming growth factor beta 1)
- ALK (ALK receptor tyrosine kinase)
- TFE3 (transcription factor binding to IGHM enhancer 3)
- HOXD13 (homeobox D13)
- FGFR3 (fibroblast growth factor receptor 3)
- RUNX1 (RUNX family transcription factor 1)
- ETS1 (ETS proto-oncogene 1, transcription factor)
- YAP1 (Yes1 associated transcriptional regulator)
- FLI1 (Fli-1 proto-oncogene, ETS transcription factor)
- EML4 (EMAP like 4)
- PDGFRA (platelet derived growth factor receptor alpha)
- HOXA10 (homeobox A10)
- CYP26B1 (cytochrome P450 family 26 subfamily B member 1)
- NFIB (nuclear factor I B)
- TCEA1 (transcription elongation factor A1)
- ERBB2 (erb-b2 receptor tyrosine kinase 2)
- NCOA3 (nuclear receptor coactivator 3)
- CREB1 (cAMP responsive element binding protein 1)
- MYC (MYC proto-oncogene, bHLH transcription factor)
- CCDC6 (coiled-coil domain containing 6)
- PRKCD (protein kinase C delta)
- FLT3 (fms related receptor tyrosine kinase 3)
- KRAS (KRas proto-oncogene, GTPase)
- NDRG1 (N-myc downstream regulated 1)
- HOXB4 (homeobox B4)
- ETV6 (ETS variant transcription factor 6)
- BCOR (BCL6 corepressor)
- RSPO2 (R-spondin 2)
- HOXA9 (homeobox A9)
- NRG1 (neuregulin 1)
- AFF1 (ALF transcription elongation factor 1)
- SEC31A (SEC31 homolog A, COPII component)
- HMGA2 (high mobility group AT-hook 2)
- IDH1 (isocitrate dehydrogenase (NADP(+)) 1)
- CTSK (cathepsin K)
- PAX3 (paired box 3)
- ACTB (actin beta)
- HOXB3 (homeobox B3)
- NOTCH1 (notch receptor 1)
- ATF1 (activating transcription factor 1)
- HOXA7 (homeobox A7)
- SS18 (SS18 subunit of BAF chromatin remodeling complex)
- PLAG1 (PLAG1 zinc finger)
- PAX7 (paired box 7)
- CDK6 (cyclin dependent kinase 6)
- TLR4 (toll like receptor 4)
- SLC45A3 (solute carrier family 45 member 3)
- MAST1 (microtubule associated serine/threonine kinase 1)
- PML (PML nuclear body scaffold)
- IL12A (interleukin 12A)
- ERVW-1 (endogenous retrovirus group W member 1, envelope)
- ERG (ETS transcription factor ERG)
- MYB (MYB proto-oncogene, transcription factor)
- MLLT10 (MLLT10 histone lysine methyltransferase DOT1L cofactor)
- TLR2 (toll like receptor 2)
- PHF1 (PHD finger protein 1)
- TERF2 (telomeric repeat binding factor 2)
- MEIS1 (Meis homeobox 1)
- RARA (retinoic acid receptor alpha)
- ZFTA (zinc finger translocation associated)
- DROSHA (drosha ribonuclease III)
- PDGFRB (platelet derived growth factor receptor beta)
- DDX3X (DEAD-box helicase 3 X-linked)
- RSPO3 (R-spondin 3)
- MLLT3 (MLLT3 super elongation complex subunit)
- EWSR1 (EWS RNA binding protein 1)
- NKX3-1 (NK3 homeobox 1)
- GLI1 (GLI family zinc finger 1)
- MIR99A (microRNA 99a)
- BMP7 (bone morphogenetic protein 7)
- NUP98 (nucleoporin 98 and 96 precursor)
- ROS1 (ROS proto-oncogene 1, receptor tyrosine kinase)
- FGFR1 (fibroblast growth factor receptor 1)
- TSC2 (TSC complex subunit 2)
- HOXA@ (homeobox A cluster)
- CHD1 (chromodomain helicase DNA binding protein 1)
- PICALM (phosphatidylinositol binding clathrin assembly protein)
- PHF8 (PHD finger protein 8)
- RET (ret proto-oncogene)
- IL12B (interleukin 12B)
- DOT1L (DOT1 like histone lysine methyltransferase)
- KIF5B (kinesin family member 5B)
- PRDM16 (PR/SET domain 16)
- BRAF (B-Raf proto-oncogene, serine/threonine kinase)
- XPO1 (exportin 1)
- FOXO1 (forkhead box O1)
- KIAA1549 (KIAA1549)
- BMP1 (bone morphogenetic protein 1)
- TACC3 (transforming acidic coiled-coil containing protein 3)
- PPFIBP1 (PPFIB scaffold protein 1)
- SMG6 (SMG6 nonsense mediated mRNA decay factor)
- NTRK1 (neurotrophic receptor tyrosine kinase 1)
- RELA (RELA proto-oncogene, NF-kB subunit)
- SNCA (synuclein alpha)
- TMPRSS2 (transmembrane serine protease 2)
- FGFR2 (fibroblast growth factor receptor 2)
- EGFR (epidermal growth factor receptor)
- NEWENTRY
- TERF2IP (TERF2 interacting protein)
- CD74 (CD74 molecule)

Gene set: fusions
